GO term: tube morphogenesis
Species: Mus musculus
Database: Gene Ontology annotations
Description: The process in which the anatomical structures of a tube are generated and organized. Epithelial and endothelial tubes transport gases, liquids and cells from one site to another and form the basic structure of many organs and tissues, with tube shape and organization varying from the single-celled excretory organ in Caenorhabditis elegans to the branching trees of the mammalian kidney and insect tracheal system.
Identifier: GO:0035239
Parent terms: is a anatomical structure morphogenesis; part of tube development
Child terms with annotated genes: tube formation (182); blood vessel morphogenesis (419); digestive tract morphogenesis (56); semicircular canal morphogenesis (10); branching morphogenesis of an epithelial tube (173); cloacal septation (2); bronchus morphogenesis (2); bronchiole morphogenesis (1); epithelial tube morphogenesis (383); ureter morphogenesis (9)
Aspect: biological process
Further genes annotated only to more specific terms: 720
Evidence codes: IDA direct assay; IEA electronic annotation; IGI genetic interaction; IMP mutant phenotype; ISO sequence orthology

Genes annotated directly (11):
- Bmp7 (bone morphogenetic protein 7): acts upstream of or within, IDA PMID:15831470
- Wnt4 (WNT family member 4): acts upstream of or within, IMP PMID:16546160
- Gbx2 (gastrulation brain homeobox 2): acts upstream of or within, IMP PMID:15996652
- Gata6 (GATA binding protein 6): acts upstream of or within, IGI with Gata4 PMID:18400219
- Gata4 (GATA binding protein 4): acts upstream of or within, IGI with Gata6 PMID:18400219
- Lgr4 (leucine-rich repeat-containing G protein-coupled receptor 4): acts upstream of or within, IMP PMID:16406039
- Jag1 (jagged 1): involved in, IEA
- Mmp14 (matrix metallopeptidase 14 (membrane-inserted)): involved in, IEA
- Pgf (placental growth factor): involved in, IEA
- Foxa1 (forkhead box A1): acts upstream of or within, IMP PMID:15987773
- Pdpn (podoplanin): acts upstream of or within, ISO
